Organism: Homo sapiens
Source: Harmonizome dataset DepMap CRISPR Gene Dependency
Set type: cell line
Association: gene-cell line associations by sensitivity of cell line to gene knockdown
Measurement: relative cell proliferation

Genes (452):
NPW, CNDP2, ACTN2, STUM, POMGNT2, RCAN3, TULP4, NR6A1, SRD5A1, TRIM4, TBC1D2B, VASN, EYA2, SPEG, AP3B2, HS6ST3, OTULIN, OPRM1, CACNA2D4, ACADL, VRTN, TNS1, SH3YL1, FPR3, PLEKHJ1,
STK11IP, SLC17A4, TMEM151A, CLDN10, QRFPR, GNG2, A2M, MEX3B, PPP1R12B, AGT, NLRP14, SLC37A2, OPCML, C10orf90, RTBDN, PPP1R14C, SERPINA3, HLA-B, SLC6A11, GCSAML, ARFGEF3, SLC12A8, ST6GALNAC2, OR2G6, NICOL1,
AKAP3, SMPD1, ZNF648, SRXN1, ARHGEF33, STRN4, IYD, SEC23IP, GALNTL6, CD14, LGALS12, CACNA1D, CRMP1, ROBO2, PTPRB, TCF21, FAM110B, CCR10, TMPPE, LMF1, ASB17, ABCB6, MSMB, OR4B1, FMR1,
ABHD16B, ZNF136, EPS8L1, ARHGEF39, STXBP5, IRF1, NDFIP2, TRIP4, SYNGR1, ZNF354B, TMEM9, ST8SIA2, CELA3B, PYROXD2, LZTS3, ZNF449, BATF2, SLC8A1, HSD17B14, TFDP3, KLHL13, MTMR12, STS, CHRNG, CCN5,
SELP, CRELD1, OR51V1, FCN1, PSORS1C1, AK8, ZNF696, IDI2, CAMKK1, MYRIP, LINGO1, SAR1A, PLD6, IL34, SYNGR2, TCTN2, SLC39A5, TBX22, BCL2L14, GLT8D2, RNASEL, AGO2, CRP, CPEB1, HPDL,
SERPINB5, C5orf63, IFT25, PRSS37, GNG11, UFSP1, ATG4A, ANKRD16, SIRT7, CD8A, VAT1, PLD1, ZNF599, NDST3, SPTA1, CD96, F3, SCGN, PCDHA4, CYP4A22, PAX1, GBX2, LHFPL5, INPP5E, KIAA1549,
OBSL1, CBX6, OPN5, CTSO, NOTO, CYP3A4, TAS2R38, HTR5A, BCO1, SLC35E4, ZNF44, DMRTA1, FOXQ1, GPR137C, TMX3, HLA-F, HEATR4, AS3MT, YY2, MTHFS, SLAMF9, RTL8B, ZSCAN32, LRATD1, IL12RB2,
RFX4, BAIAP3, CLINT1, ADISSP, C8orf88, AGTR1, GRIN3A, TMEM218, DAP, WNK4, ARFGEF1, MFGE8, IGDCC4, ZFYVE28, AK7, ELOVL7, MMP26, TNFRSF17, SFXN5, ZNF75A, FAM43B, MRS2, CD300LG, DLGAP2, CXorf58,
ADPRS, ZSCAN25, SERTAD4, EFCAB7, TATDN3, PRX, FMO4, NPC1L1, VSX1, C11orf71, TEX9, PPFIA2, PNPLA6, CYP26A1, TNFRSF10A, SIX1, NECAP2, EMP3, PFKFB2, RBAK, AKAP7, TMEM260, SSX5, CAMK1D, REST,
TRIM21, CYP4F11, NYAP2, BDKRB1, DCUN1D5, LMOD2, SGPP2, LCTL, ARMCX5, VSIR, C16orf46, OR52M1, ZBTB21, DHRS7, PAK5, WIF1, CACNA1H, ARHGAP30, ENDOG, ADGRD1, PCNX1, GSTM3, LAMB3, TMEM52, OR10H2,
FAM180A, CPT2, SNRPN, OSGEPL1, CDCP1, CDC50B, LSP1, RAB3IP, FOXM1, ZNF610, BPNT1, LPO, GALR2, C22orf15, ZIC5, HSPB7, OXLD1, ANKRD30A, PTH2R, GABRA6, MAGEB18, GAP43, RIPOR3, LBX1, HOXD13,
TMEM243, GPR101, FAM20A, KCNG4, UBE2Q1, GALNT14, MTAP, SV2C, GCSAM, XRCC1, GAPT, MRC1, DEFB136, FLVCR2, IPCEF1, TWF1, TMEM178B, ABHD1, DPYD, STK36, CCNL2, JAML, ASPHD2, DCAF4L2, MAGEB6,
SCRN3, SLC9A6, HPGDS, KCNJ11, SPACA9, GMIP, BRINP1, HNRNPH2, C16orf96, LYRM2, ANO4, GNPTG, RELL2, FCRL2, NEIL3, OPN1LW, PNPLA5, SPECC1L, AVP, LTN1, AP1G1, PRMT2IP, USP50, PVR, ENTREP3,
ACOT7, OAS3, FRMD4A, CDON, ZNF777, SP140, ARRDC5, RTP4, KRTAP22-1, CERCAM, RAVER2, PHKA2, ZNF354C, DAO, LRRC8E, KIF1A, TNFRSF12A, CPA5, KIF1B, NR2E1, CABLES2, PHETA2, NRN1, S100A16, GNAO1,
SNX7, GPR179, EIF2AK1, AGBL1, CDCA7, ENDOD1, CD68, SEC31B, COL23A1, WDR44, ADAMTSL3, ST7, STMN3, OR4K1, FKBP1A, PPP1R3F, ZNF367, CCDC181, FOXD3, WIPI2, ATP5MC3, SRSF4, ADGRF4, SLFN12L, ZNF331,
NPTN, ODF1, WFDC6, DOCK7, OR52L1, TRPM2, ADAMTS17, CYP46A1, TMEM38B, FREM2, TM4SF20, STX2, RNF113B, FXYD6, COL10A1, TRIB2, TTC3, DHTKD1, SGSM3, CPXM2, IRX3, FYCO1, PCDHGA7, OSBPL6, DTD1,
SLC15A1, MYO1F, ATP8A2, ZNF181, WNT1, TMEM139, SCG5, FBXO36, MAP1LC3C, CCDC160, ZGRF1, G6PC1, OR2L2, RIN3, XK, PDE6B, DSP, LIMK2, YAP1, L3MBTL2, EAF2, CCDC125, CPNE5, TRIM9, DLX1,
ZACN, HOXC9, MACC1, CEACAM21, ALK, DUSP16, FGF23, FCER2, ZFYVE26, ABRA, BTRC, FAM47C, COL5A2, TCEA2, PICK1, ABHD13, SERPINA4, ST8SIA1, KIAA0586, CREB3L2, HNRNPDL, TAC4, FRMD3, THSD7A, ARSF,
PLA2G6, OR2T29

Set: MCC26
cell line derived from -666 (Catalogue of Somatic Mutations In Cancer)
Link: https://depmap.org/portal/cell_line/ACH-001552
